TLK2 (tousled like kinase 2)
Homo sapiens, KEA3, PhosphoSitePlus 2021 library

Content: substrates from PhosphoSitePlus

Substrates (2):
- ASF1A (anti-silencing function 1A histone chaperone)
- ASF1B (anti-silencing function 1B histone chaperone)
